# ELF5 (E74 like ETS transcription factor 5)

Organism: Homo sapiens
Source: ChEA3, GTEx co-expression library
Content: the 300 genes whose expression follows the factor's most closely across GTEx samples

Co-expressed genes (300):
CCL28, TCN1, KCNN4, ZG16B, CRISP3, PIP, LRRC26, ODAM, MUC7, SLPI, C6orf58, PROM1, ROCR, GLYATL2, SLITRK6, LYZ, LINC01152, IRX1, TENT5A, CRACR2A, LPO, AZGP1, CLDN8, AGFG2, SFRP1,
PLEKHS1, DLGAP1-AS5, GABRP, SVOPL, IRX2, LHFPL7, CRACR2B, KCNAB1-AS1, FDCSP, APCDD1L-DT, CHST9, ANKRD36C, DNASE2B, EHF, SLC28A3, PLPP2, BPIFB2, TMEM87A, STATH, GALNT6, MUC5B, VTCN1, APCDD1L, LINC00397, SH3BP4,
TFCP2L1, KRT7-AS, LINC01819, ASCL3, KRT7, KIT, WFDC2, OTX1, FUT2, RNASE8, CSN3, PRH1, FAM3D, TMED3, OXTR, TRPS1, CEP41, CSN1S1, TUSC8, CCDC160, NFIB, TRPV4, TMEM63A, PRR27, RAD51B,
ELAPOR1, NAALADL2, LALBA, CSN2, ITPRID1, BTN1A1, MMP7, TNFRSF11A, VGLL1, FOLR1, FBN3, PHLDA1, GALNT4, SLC37A2, CHPT1, LRATD2, LINC02097, STAC2, XBP1, LTF, IRX5, TMEM200C, ATP13A5, LMX1B, RUNX1,
SPDEF, LINC01235, AUTS2, ATP6V1B1, TM4SF1-AS1, ETV6, CX3CL1, CBR3-AS1, DEFB1, GPRC6A, IRX2-DT, LINC02160, FNBP1L, ARHGEF38, MANSC1, SPINT1-AS1, IRX3, TPTEP1, TFAP2C, OXGR1, PIGR, CCDC15, OGFRL1, KRT19, ALX4,
CITED4, BPIFB6, AQP5, TFAP2B, ARHGEF38-IT1, SOX9, MLPH, CREB3L4, OVOL2, WWC1, KRT23, MGAM2, SLC11A2, BARX2, KIAA1217, PCAT18, PRSS41, SERINC2, SLC12A2, PTH2R, LOXL4, CD46, TNFSF15, SLFN13, TMEM123,
TMEM59, PRSS8, SPINK14, AMTN, OBP2B, FOXI1, GJC3, ALDH1A3, ELF3, NFKBIZ, MPZL1, PATZ1, SCNN1A, PANX3, MELTF, SCGB3A1, PTPRF, SERTAD4, BACE2, PYROXD2, PKP4-AS1, OPRPN, VAMP8, TM9SF3, MUC16,
ZNF552, LRP5, LINC01644, SMR3B, TM9SF2, KRTCAP3, KCTD14, GALNT3, SPICE1, GNPTAB, TRAF4, EPHB3, RHPN2, LINC01761, AFDN-DT, STK39, ZNF652, SOSTDC1, TOX3, ARRDC3, TSPAN13, SPINT1, LARGE2, LHFPL2, POU5F1B,
PLA2R1, ITGB4, IL22RA2, MAML2, TNFSF10, ARFIP2, ENPP3, LAMC2, CREB3L1, LINC01875, ARHGAP8, NEIL1, GOLM1, LAMB3, SLC31A1, DDR1, ZNF587, SLC39A6, CYP4X1, ANO1, MAP3K1, LAMA3, C1orf210, STAU2-AS1, TACSTD2,
HEXA-AS1, SPTSSA, TC2N, MRGPRX3, FBXL8, LRIG3, TTTY22, TFAP2A, SLC1A5, SMR3A, FMO6P, SOX4, LRP6, NXPE2, HCAR1, ZKSCAN1, NHSL3, GALNT1, CYB561, TSHZ2, OS9, KRT17, GALNT7, TIGD2, GRHL2,
CD59, AFDN, CSN1S2AP, LINC01994, SPINT2, LHX8, CLDN10-AS1, TMC4, HEXB, ACSL3, LINC00970, RNF183, PRPSAP1, JCHAIN, ATP2A3, TNN, CANT1, GOLGB1, RASAL1, BIK, GATA3-AS1, TNFSF13, GAK, KIAA1671, LINC01475,
ARRDC1, KRT15, DSG2, OVCH2, AACS, EFNA5, MIA3, EEF1G, CFAP44, CD164, CPD, ENTPD3, ITPR2, GRB7, LINC02188, SLC39A11, ATP6V1C2, NEURL3, TMED10, MYO5C, DUSP23, RUNX2, CCDC14, GCNT3, KDM4E
